pentose transmembrane transporter activity
Canis lupus familiaris, Gene Ontology annotations

Enables the transfer of a pentose sugar from one side of a membrane to the other. Pentose is a monosaccharide with 5 carbon atoms.

Identifier: GO:0015146
Parent terms: is a monosaccharide transmembrane transporter activity
Aspect: molecular function
Evidence codes: IDA direct assay

Genes annotated directly (1):
- SLC5A3 (solute carrier family 5 member 3): enables, IDA (has input L-xylose) PMID:7537337
